# negative regulation of plasminogen activation

Organism: Macaca mulatta
Source: Gene Ontology annotations
Aspect: biological process
Evidence codes: IBA biological aspect of ancestor; IEA electronic annotation

Any process that decreases the rate, frequency or extent of plasminogen activation. Plasminogen activation is the process in which plasminogen is processed to plasmin.

Genes annotated directly (5):
- SERPINE1 (serpin family E member 1): involved in, IEA; IBA
- CTSZ (cathepsin Z): involved in, IEA
- SERPINF2 (serpin family F member 2): involved in, IEA
- SERPINE2 (serpin family E member 2): involved in, IEA; IBA
- THBS1 (thrombospondin 1): involved in, IEA

Identifier: GO:0010757
Parent terms: is a regulation of plasminogen activation; is a negative regulation of protein processing
Regulates: negatively regulates plasminogen activation
